Organism: Homo sapiens
Source: Human Phenotype Ontology gene annotations

Genes with this phenotype in their diseases (1):
- CACNA1F (calcium voltage-gated channel subunit alpha1 F): Åland Islands eye disease (ORPHA:178333, very frequent)

Phenotype: Difficulty adjusting from light to dark
Identifier: HP:0030513
Parent terms: is a Difficulty adjusting to changes in luminance
